PD179125
Homo sapiens, Probes & Drugs

Targets (4):
- ADRA2A (adrenoceptor alpha 2A): biochemical pActivity 5.66
- ADRA2B (adrenoceptor alpha 2B): biochemical pActivity 5.66
- ADRA2C (adrenoceptor alpha 2C): biochemical pActivity 5.66
- PNMT (phenylethanolamine N-methyltransferase): biochemical pActivity 5.58
